# Elevated expression in Ependymal cells (cell type) (part 2 of 3)

Organism: Homo sapiens
Source: Human Protein Atlas

Genes, continued:
- TIGD5: (cell type enhanced, 3.6 nCPM)
- BBOX1: (cell type enhanced, 223.1 nCPM)
- INTS6L: (cell type enhanced, 146.3 nCPM)
- HILPDA: (cell type enhanced, 4.7 nCPM)
- AQP4: (cell type enhanced, 261.0 nCPM)
- ALG9 (ALG9 alpha-1,2-mannosyltransferase): (cell type enhanced, 20.3 nCPM)
- DNAI2: (group enriched, 212.4 nCPM)
- LY6G5C: (cell type enhanced, 2.5 nCPM)
- HTD2 (hydroxyacyl-thioester dehydratase type 2): (group enriched, 6.7 nCPM)
- CACFD1: (cell type enhanced, 7.8 nCPM)
- GAL3ST2: (cell type enhanced, 4.0 nCPM)
- TOMM6 (translocase of outer mitochondrial membrane 6): (group enriched, 28.8 nCPM)
- HCN3: (cell type enhanced, 2.1 nCPM)
- MAP3K19: (cell type enhanced, 474.7 nCPM)
- IRF9: (cell type enhanced, 26.2 nCPM)
- SATL1: (cell type enhanced, 12.3 nCPM)
- NTRK2: (cell type enhanced, 1515.5 nCPM)
- SAMD15: (cell type enhanced, 32.5 nCPM)
- TCTN2: (cell type enhanced, 72.4 nCPM)
- ARL6: (cell type enhanced, 104.4 nCPM)
- KCTD17: (cell type enhanced, 52.2 nCPM)
- MAP6: (cell type enhanced, 112.9 nCPM)
- PIP4K2B: (cell type enhanced, 23.2 nCPM)
- CTDNEP1: (cell type enhanced, 22.2 nCPM)
- CHD4: (cell type enhanced, 70.0 nCPM)
- CFAP157: (group enriched, 675.9 nCPM)
- SPAG6: (cell type enhanced, 335.3 nCPM)
- TTBK1: (cell type enhanced, 12.6 nCPM)
- VWA3A (von Willebrand factor A domain containing 3A): (group enriched, 865.4 nCPM)
- C22orf15: (cell type enhanced, 35.7 nCPM)
- KIF27: (cell type enhanced, 312.1 nCPM)
- SERF1A: (cell type enhanced, 1.3 nCPM)
- EFHC2 (EF-hand domain containing 2): (cell type enhanced, 360.8 nCPM)
- DPP10: (group enriched, 9176.2 nCPM)
- TMEM67: (cell type enhanced, 532.9 nCPM)
- CAPS2 (calcyphosine 2): (cell type enhanced, 351.0 nCPM)
- RASA4: (cell type enhanced, 5.6 nCPM)
- EML6: (cell type enhanced, 371.0 nCPM)
- AK8: (cell type enhanced, 249.5 nCPM)
- ERMARD (ER membrane associated RNA degradation): (cell type enhanced, 40.2 nCPM)
- TBC1D30: (cell type enhanced, 18.8 nCPM)
- SPAG1: (cell type enhanced, 413.4 nCPM)
- STRBP: (cell type enhanced, 648.3 nCPM)
- EEF2K: (cell type enhanced, 48.9 nCPM)
- TNNI3K: (cell type enhanced, 126.6 nCPM)
- GLI2: (cell type enhanced, 60.1 nCPM)
- CSPP1: (cell type enhanced, 801.5 nCPM)
- KCNA5: (cell type enhanced, 10.2 nCPM)
- TTC34: (cell type enriched, 250.0 nCPM)
- RNF31: (group enriched, 10.1 nCPM)
- SPESP1 (sperm equatorial segment protein 1): (cell type enhanced, 39.1 nCPM)
- METTL9: (cell type enhanced, 55.8 nCPM)
- TBL1Y: (cell type enhanced, 42.8 nCPM)
- MVB12B: (cell type enhanced, 226.1 nCPM)
- DRC1: (cell type enhanced, 306.0 nCPM)
- DNAJB13: (cell type enhanced, 110.1 nCPM)
- DNAJC25: (cell type enhanced, 36.3 nCPM)
- LIFR: (cell type enhanced, 325.0 nCPM)
- DRC11: (cell type enhanced, 413.2 nCPM)
- CATSPERD: (cell type enhanced, 66.4 nCPM)
- SCRIB: (cell type enhanced, 21.4 nCPM)
- SLC15A2: (cell type enhanced, 124.3 nCPM)
- PURG: (cell type enhanced, 101.2 nCPM)
- ZDHHC17: (cell type enhanced, 273.2 nCPM)
- ROBO2: (cell type enhanced, 1137.8 nCPM)
- ADGRV1: (cell type enhanced, 1045.0 nCPM)
- B3GALNT2 (beta-1,3-N-acetylgalactosaminyltransferase 2): (cell type enhanced, 45.8 nCPM)
- SLC45A2: (cell type enhanced, 11.0 nCPM)
- ZNF625: (group enriched, 11.4 nCPM)
- SLC14A1: (cell type enhanced, 100.6 nCPM)
- RNF187: (cell type enhanced, 22.9 nCPM)
- CIMIP2B: (cell type enhanced, 71.4 nCPM)
- JAKMIP2: (cell type enhanced, 328.7 nCPM)
- OPRL1: (cell type enhanced, 1.8 nCPM)
- MBOAT7: (cell type enhanced, 33.7 nCPM)
- ZNF222: (cell type enhanced, 1.3 nCPM)
- WHR1: (cell type enhanced, 9.4 nCPM)
- MEF2B: (cell type enhanced, 25.3 nCPM)
- TEX9: (cell type enhanced, 465.1 nCPM)
- MYH15: (cell type enhanced, 14.6 nCPM)
- ODAD4: (cell type enhanced, 109.8 nCPM)
- CLEC4A: (cell type enhanced, 3.0 nCPM)
- COQ8A: (cell type enhanced, 17.7 nCPM)
- OR2AG2: (cell type enhanced, 2.1 nCPM)
- CEND1: (cell type enhanced, 21.8 nCPM)
- KBTBD11: (cell type enhanced, 21.2 nCPM)
- ABR: (cell type enhanced, 132.3 nCPM)
- INTS3: (cell type enhanced, 63.3 nCPM)
- CFAP99: (cell type enhanced, 53.8 nCPM)
- BOLA2B: (cell type enhanced, 2.5 nCPM)
- GMPR: (cell type enhanced, 278.9 nCPM)
- COL16A1: (cell type enhanced, 140.5 nCPM)
- VWA3B: (cell type enhanced, 361.7 nCPM)
- ZIC4: (cell type enhanced, 19.8 nCPM)
- COL28A1: (cell type enhanced, 247.1 nCPM)
- SULT1C4: (cell type enhanced, 56.2 nCPM)
- CAPSL: (cell type enhanced, 148.5 nCPM)
- LDLRAD2: (cell type enhanced, 24.6 nCPM)
- DZANK1: (cell type enhanced, 226.4 nCPM)
- ALKBH6: (cell type enhanced, 6.0 nCPM)
- C1orf198 (chromosome 1 open reading frame 198): (cell type enhanced, 140.0 nCPM)
- FAM151B: (cell type enhanced, 53.9 nCPM)
- SGPP1: (cell type enhanced, 45.4 nCPM)
- DNAI4 (dynein axonemal intermediate chain 4): (cell type enhanced, 819.2 nCPM)
- SFXN5: (cell type enhanced, 194.3 nCPM)
- B3GALT5: (cell type enhanced, 50.7 nCPM)
- LRCH4: (cell type enhanced, 11.6 nCPM)
- GDPD2: (cell type enhanced, 22.6 nCPM)
- IQCH: (cell type enhanced, 446.6 nCPM)
- DNAH10 (dynein axonemal heavy chain 10): (group enriched, 315.7 nCPM)
- ELMOD1: (cell type enhanced, 68.3 nCPM)
- ADAMTS3: (cell type enhanced, 97.6 nCPM)
- POLA2 (DNA polymerase alpha 2, accessory subunit): (cell type enhanced, 6.5 nCPM)
- LRRIQ1: (cell type enhanced, 1460.9 nCPM)
- MTSS2: (cell type enhanced, 139.7 nCPM)
- PKD1L2: (cell type enhanced, 53.1 nCPM)
- ABCC9: (cell type enhanced, 168.6 nCPM)
- B3GAT2: (cell type enhanced, 63.3 nCPM)
- CYB5D1: (cell type enhanced, 25.2 nCPM)
- ZNF229: (cell type enhanced, 8.7 nCPM)
- APBA2: (cell type enhanced, 36.2 nCPM)
- FHAD1: (cell type enhanced, 463.6 nCPM)
- ODAD2: (cell type enhanced, 572.7 nCPM)
- BGLAP: (cell type enhanced, 1.6 nCPM)
- RGPD5: (group enriched, 2.4 nCPM)
- NDN: (cell type enhanced, 20.8 nCPM)
- ISY1: (cell type enhanced, 9.7 nCPM)
- LRRC43: (cell type enhanced, 36.8 nCPM)
- PNMA2: (cell type enhanced, 53.1 nCPM)
- IFT80: (cell type enhanced, 214.3 nCPM)
- PLEKHG4B: (cell type enhanced, 121.6 nCPM)
- CATSPERB: (cell type enhanced, 13.2 nCPM)
- RSPH14: (cell type enhanced, 46.0 nCPM)
- DNAH3: (cell type enhanced, 459.8 nCPM)
- FMN2: (cell type enhanced, 798.7 nCPM)
- KIAA2012 (KIAA2012): (cell type enhanced, 770.3 nCPM)
- BTBD17: (cell type enhanced, 5.4 nCPM)
- PPT2: (cell type enhanced, 6.9 nCPM)
- EDC4: (cell type enhanced, 11.0 nCPM)
- ZNF501: (cell type enhanced, 2.9 nCPM)
- EIF4A1: (cell type enhanced, 36.9 nCPM)
- GPR37L1: (cell type enhanced, 63.4 nCPM)
- ZMYM6: (cell type enhanced, 27.1 nCPM)
- SMIM48: (cell type enhanced, 51.9 nCPM)
- TTLL3: (cell type enhanced, 121.9 nCPM)
- C1QTNF3: (cell type enhanced, 10.1 nCPM)
- ABCF2: (group enriched, 8.9 nCPM)
- PDZD4: (cell type enhanced, 42.9 nCPM)
- LPAR3: (cell type enhanced, 59.5 nCPM)
- ASPRV1: (cell type enhanced, 1.7 nCPM)
- LRRC63 (leucine rich repeat containing 63): (cell type enhanced, 96.4 nCPM)
- NICN1: (group enriched, 1.9 nCPM)
- CRLF1: (cell type enhanced, 82.2 nCPM)
- EGFL8 (EGF like domain multiple 8): (cell type enhanced, 13.1 nCPM)
- WWOX: (cell type enhanced, 3104.6 nCPM)
- STON1: (cell type enhanced, 64.0 nCPM)
- CFAP58: (cell type enhanced, 207.0 nCPM)
- LRIT3 (leucine rich repeat, Ig-like and transmembrane domains 3): (group enriched, 4.5 nCPM)
- HSPA1A: (cell type enhanced, 349.6 nCPM)
- KITLG: (cell type enhanced, 148.6 nCPM)
- ARMC3: (group enriched, 1543.9 nCPM)
- MDC1: (cell type enhanced, 13.0 nCPM)
- KCNMA1 (potassium calcium-activated channel subfamily M alpha 1): (cell type enhanced, 1320.9 nCPM)
- TRIM2: (cell type enhanced, 492.3 nCPM)
- TEKT1: (cell type enhanced, 493.7 nCPM)
- ENSG00000251357: (cell type enhanced, 3.1 nCPM)
- NEK10: (cell type enhanced, 820.2 nCPM)
- EYA1: (cell type enhanced, 559.7 nCPM)
- ZNF10: (cell type enhanced, 56.7 nCPM)
- TAP1: (cell type enhanced, 5.2 nCPM)
- SALL2: (cell type enhanced, 38.3 nCPM)
- IQCK: (cell type enhanced, 353.7 nCPM)
- WDR17: (cell type enhanced, 151.8 nCPM)
- SIRAL2: (cell type enhanced, 165.4 nCPM)
- ANKHD1: (group enriched, 151.5 nCPM)
- HIGD1C: (cell type enhanced, 2.8 nCPM)
- MLC1: (cell type enhanced, 154.5 nCPM)
- ENO4: (cell type enhanced, 254.9 nCPM)
- ARL17B: (cell type enhanced, 223.8 nCPM)
- SCNN1D: (cell type enhanced, 9.9 nCPM)
- TCTN1: (cell type enhanced, 148.7 nCPM)
- LEKR1: (cell type enhanced, 297.0 nCPM)
- TAFA5: (cell type enhanced, 98.1 nCPM)
- PZP: (cell type enhanced, 196.9 nCPM)
- BIVM (basic, immunoglobulin-like variable motif containing): (group enriched, 32.7 nCPM)
- GABBR1: (cell type enhanced, 72.9 nCPM)
- PPP1R42: (cell type enhanced, 646.7 nCPM)
- ZNF404: (cell type enhanced, 16.4 nCPM)
- SCN4B: (cell type enhanced, 21.0 nCPM)
- CTXND1: (cell type enhanced, 72.1 nCPM)
- RGMA: (cell type enhanced, 110.8 nCPM)
- RPGR: (cell type enhanced, 346.1 nCPM)
- DNAH12: (cell type enhanced, 1304.3 nCPM)
- SDK2 (sidekick cell adhesion molecule 2): (cell type enhanced, 156.1 nCPM)
- MIPEP: (cell type enhanced, 317.0 nCPM)
- GLIS3: (cell type enhanced, 1552.5 nCPM)
- SSBP4: (cell type enhanced, 192.0 nCPM)
- OR6A2: (cell type enhanced, 2.6 nCPM)
- RNF43: (cell type enhanced, 165.7 nCPM)
- LGI1: (cell type enhanced, 49.3 nCPM)
- ZC3H11A: (group enriched, 93.4 nCPM)
- AKT3: (cell type enhanced, 596.4 nCPM)
- SLC33A1: (cell type enhanced, 23.4 nCPM)
- SLC37A4: (cell type enhanced, 4.1 nCPM)
- GPR19: (cell type enhanced, 16.9 nCPM)
- BMPR1B: (cell type enhanced, 504.6 nCPM)
- RAD50: (group enriched, 95.5 nCPM)
- NEK4: (cell type enhanced, 102.4 nCPM)
- SPEF1: (group enriched, 87.0 nCPM)
- ZNF546 (zinc finger protein 546): (cell type enhanced, 21.1 nCPM)
- SYNE1: (cell type enhanced, 2334.2 nCPM)
- MEMO1: (group enriched, 114.1 nCPM)
- MORN1 (MORN repeat containing 1): (cell type enhanced, 84.2 nCPM)
- PCDHB1: (cell type enhanced, 5.3 nCPM)
- RAB4B: (group enriched, 23.5 nCPM)
- DTX3: (cell type enhanced, 50.3 nCPM)
- GTF2IRD2: (cell type enhanced, 33.2 nCPM)
- LLGL1: (cell type enhanced, 7.1 nCPM)
- LPAR4: (cell type enhanced, 34.8 nCPM)
- SCN11A: (cell type enhanced, 31.1 nCPM)
- GLB1L2: (cell type enhanced, 24.9 nCPM)
- OR5V1: (cell type enriched, 55.7 nCPM)
- AK7: (cell type enhanced, 189.8 nCPM)
- ODAD1: (cell type enhanced, 162.8 nCPM)
- KCNH3: (cell type enhanced, 21.1 nCPM)
- GLB1L: (cell type enhanced, 29.3 nCPM)
- UROC1: (group enriched, 15.9 nCPM)
- KCNG1: (cell type enhanced, 20.5 nCPM)
- PHACTR1: (cell type enhanced, 808.0 nCPM)
- MRPL38: (cell type enhanced, 22.2 nCPM)
- ABHD16A: (group enriched, 17.0 nCPM)
- TNXB: (cell type enhanced, 7.0 nCPM)
- HSPB8: (cell type enhanced, 273.0 nCPM)
- OGFOD2: (cell type enhanced, 11.9 nCPM)
- WDR83OS: (cell type enhanced, 3.9 nCPM)
- MYO19: (cell type enhanced, 42.4 nCPM)
- PABIR3: (cell type enhanced, 108.3 nCPM)
- KIF4A: (cell type enhanced, 42.8 nCPM)
- NTN5 (netrin 5): (cell type enhanced, 7.1 nCPM)
- RSPH3 (radial spoke head 3): (cell type enhanced, 176.0 nCPM)
- ZBTB7C: (cell type enhanced, 297.5 nCPM)
- ZNF112: (cell type enhanced, 14.6 nCPM)
- KIF6: (cell type enhanced, 454.0 nCPM)
- TRIM39: (group enriched, 15.2 nCPM)
- SPATA13: (cell type enhanced, 410.8 nCPM)
- CCDC146 (coiled-coil domain containing 146): (cell type enhanced, 730.8 nCPM)
- SMIM10L1 (small integral membrane protein 10 like 1): (cell type enhanced, 10.1 nCPM)
- UNC119: (cell type enhanced, 4.5 nCPM)
- SOX5: (cell type enhanced, 1989.1 nCPM)
- NSUN7: (cell type enhanced, 131.5 nCPM)
- TOPORS: (cell type enhanced, 11.9 nCPM)
- ASPNAT: (cell type enhanced, 66.9 nCPM)
- CCDC170: (group enriched, 428.0 nCPM)
- IGSF11: (cell type enhanced, 200.6 nCPM)
- KCTD7: (cell type enhanced, 21.7 nCPM)
- PRICKLE4: (cell type enhanced, 1.1 nCPM)
- TRIM6: (cell type enhanced, 1.6 nCPM)
- PCDHGA5 (protocadherin gamma subfamily A, 5): (cell type enhanced, 3.9 nCPM)
- KCTD1: (cell type enhanced, 301.5 nCPM)
- PODNL1: (cell type enhanced, 9.2 nCPM)
- TSEN34: (cell type enhanced, 8.8 nCPM)
- EFCAB6: (cell type enhanced, 733.1 nCPM)
- PCDHGA10: (group enriched, 12.5 nCPM)
- ENTPD2: (cell type enhanced, 77.5 nCPM)
- AJM1: (cell type enhanced, 18.2 nCPM)
- NOP2: (cell type enhanced, 6.8 nCPM)
- CLXN: (group enriched, 268.0 nCPM)
- B3GALT4: (cell type enhanced, 5.7 nCPM)
- PPIL6: (group enriched, 368.7 nCPM)
- CCDC191: (cell type enhanced, 268.5 nCPM)
- ZFP41: (cell type enhanced, 11.5 nCPM)
- ENKUR: (cell type enhanced, 165.9 nCPM)
- NEIL2: (cell type enhanced, 7.4 nCPM)
- SLC38A3: (cell type enhanced, 30.1 nCPM)
- ADHFE1: (cell type enhanced, 42.8 nCPM)
- C19orf18: (cell type enhanced, 49.0 nCPM)
- SLC18B1: (cell type enhanced, 100.2 nCPM)
- ITGA8: (cell type enhanced, 54.3 nCPM)
- BTC: (cell type enhanced, 39.7 nCPM)
- DNAH5: (cell type enhanced, 552.3 nCPM)
- C2orf81: (cell type enriched, 96.7 nCPM)
- ACSS3: (cell type enhanced, 244.9 nCPM)
- VPS33A: (group enriched, 15.3 nCPM)
- FKBPL: (cell type enhanced, 1.2 nCPM)
- CTNNA2: (cell type enhanced, 2811.9 nCPM)
- SPOUT1: (cell type enhanced, 9.3 nCPM)
- FTCDNL1: (cell type enhanced, 106.4 nCPM)
- LMNTD1: (cell type enhanced, 1131.5 nCPM)
- KCNN2: (cell type enhanced, 138.8 nCPM)
- B3GLCT: (cell type enhanced, 214.6 nCPM)
- MSH5: (cell type enhanced, 27.4 nCPM)
- CCDC177: (cell type enhanced, 3.5 nCPM)
- CFAP74: (cell type enhanced, 112.0 nCPM)
- TMEFF1: (cell type enhanced, 25.0 nCPM)
- ABCB6: (group enriched, 12.7 nCPM)
- USP49: (cell type enhanced, 131.2 nCPM)
- SHANK2: (cell type enhanced, 597.4 nCPM)
- NRG4: (cell type enhanced, 326.4 nCPM)
- PCDHGA3: (cell type enhanced, 2.2 nCPM)
- BKGD: (cell type enhanced, 39.7 nCPM)
- MARCHF10: (cell type enhanced, 211.5 nCPM)
- SLC47A2: (cell type enhanced, 489.2 nCPM)
- NRG2: (cell type enhanced, 161.9 nCPM)
- KCNJ10: (cell type enhanced, 32.3 nCPM)
- SUGCT: (cell type enhanced, 246.3 nCPM)
- VSIG8: (group enriched, 5.0 nCPM)
- ARMH1: (cell type enhanced, 225.8 nCPM)
- NEK5: (cell type enhanced, 663.9 nCPM)
- IFT122: (cell type enhanced, 152.2 nCPM)
- SRGAP3 (SLIT-ROBO Rho GTPase activating protein 3): (cell type enhanced, 490.3 nCPM)
- DUSP16: (cell type enhanced, 51.7 nCPM)
- SEMA3D: (cell type enhanced, 106.8 nCPM)
- PRKAG1: (cell type enhanced, 24.3 nCPM)
- ZNF311: (cell type enhanced, 5.7 nCPM)
- EFCAB12 (EF-hand calcium binding domain 12): (cell type enhanced, 130.6 nCPM)
- NAA11: (cell type enhanced, 36.1 nCPM)
- ZNF497: (cell type enhanced, 18.1 nCPM)
- LCA5: (cell type enhanced, 248.5 nCPM)
- PRTFDC1: (cell type enhanced, 127.2 nCPM)
- GALNT8: (cell type enhanced, 93.7 nCPM)
- PDLIM2: (cell type enhanced, 8.3 nCPM)
- TTC23L: (cell type enhanced, 308.0 nCPM)
- DIABLO: (cell type enhanced, 12.7 nCPM)
- TMX2 (thioredoxin related transmembrane protein 2): (group enriched, 35.8 nCPM)
- RFX8: (cell type enhanced, 18.1 nCPM)
- NXF2B (nuclear RNA export factor 2B): (cell type enriched, 3.8 nCPM)
- TTLL9: (cell type enhanced, 319.0 nCPM)
- SGIP1: (cell type enhanced, 637.2 nCPM)
- ZNF23: (group enriched, 43.0 nCPM)
- GPR156: (cell type enhanced, 32.4 nCPM)
- CC2D1A: (cell type enhanced, 30.2 nCPM)
- FAM220A: (cell type enhanced, 1.8 nCPM)
- ZNF273: (cell type enhanced, 321.1 nCPM)
- DECR2 (2,4-dienoyl-CoA reductase 2): (cell type enhanced, 4.5 nCPM)
- KLKB1: (cell type enhanced, 69.6 nCPM)
- SYT17: (cell type enhanced, 223.6 nCPM)
- SAXO2: (cell type enhanced, 120.8 nCPM)
- RWDD3: (cell type enhanced, 20.0 nCPM)
- ANGPT1: (cell type enhanced, 262.4 nCPM)
- NLRP14: (cell type enhanced, 6.8 nCPM)
- DZIP1L: (cell type enhanced, 107.1 nCPM)
- RASSF9: (cell type enhanced, 286.0 nCPM)
- ZNF345: (cell type enhanced, 46.3 nCPM)
- ZNF780B: (cell type enhanced, 69.1 nCPM)
- CHTF8: (cell type enhanced, 19.9 nCPM)
- DNER: (cell type enhanced, 244.8 nCPM)
- RBM34: (cell type enhanced, 14.2 nCPM)
- DNAI3: (cell type enhanced, 450.8 nCPM)
- DLG5: (cell type enhanced, 59.1 nCPM)
- POU2AF1: (cell type enhanced, 101.9 nCPM)
- DDX39B: (group enriched, 54.9 nCPM)
- CFAP57: (cell type enhanced, 114.6 nCPM)
- MED20 (mediator complex subunit 20): (cell type enhanced, 4.6 nCPM)
- FBXO15: (cell type enhanced, 233.3 nCPM)
- CRIP3: (cell type enhanced, 4.0 nCPM)
- FSD1L: (cell type enhanced, 214.1 nCPM)
- BDKRB2: (cell type enhanced, 5.5 nCPM)
- NDE1: (cell type enhanced, 64.3 nCPM)
- CBY3: (cell type enhanced, 1.6 nCPM)
- ANKRD42: (cell type enhanced, 95.5 nCPM)
- TPD52L2: (cell type enhanced, 38.6 nCPM)
- QRICH1: (cell type enhanced, 30.1 nCPM)
- NAV2: (cell type enhanced, 1005.1 nCPM)
- HPSE2: (cell type enhanced, 688.3 nCPM)
- ARNT2 (aryl hydrocarbon receptor nuclear translocator 2): (cell type enhanced, 484.3 nCPM)
- RFX1: (cell type enhanced, 30.3 nCPM)
- DNAI1: (cell type enhanced, 572.4 nCPM)
- NPAS3: (cell type enhanced, 4393.7 nCPM)
- SMCR8: (cell type enhanced, 3.5 nCPM)
- BBS9: (cell type enhanced, 962.2 nCPM)
- ANKMY1: (cell type enhanced, 295.7 nCPM)
- PAK5: (cell type enhanced, 103.8 nCPM)
- DNAAF19: (cell type enhanced, 16.4 nCPM)
- VWCE: (cell type enhanced, 45.6 nCPM)
- NPFFR1 (neuropeptide FF receptor 1): (cell type enhanced, 9.8 nCPM)
- AGPAT5: (cell type enhanced, 155.0 nCPM)
- CYGB: (cell type enhanced, 32.6 nCPM)
- KCNN3: (cell type enhanced, 351.5 nCPM)
- DDR1: (cell type enhanced, 101.0 nCPM)
- CFAP210 (cilia and flagella associated protein 210): (group enriched, 436.4 nCPM)
- MPDZ: (cell type enhanced, 595.9 nCPM)
- ZCWPW2: (cell type enhanced, 57.0 nCPM)
- GET1: (cell type enhanced, 83.9 nCPM)
- TCP10L: (cell type enhanced, 141.2 nCPM)
- DENND6B: (cell type enhanced, 114.9 nCPM)
- GABRG3: (cell type enhanced, 296.5 nCPM)
- LENG8: (cell type enhanced, 116.0 nCPM)
- SVOPL: (cell type enhanced, 64.3 nCPM)
- PRKACA (protein kinase cAMP-activated catalytic subunit alpha): (cell type enhanced, 20.2 nCPM)
- C7orf78: (cell type enhanced, 294.7 nCPM)
- CYSLTR2: (cell type enhanced, 26.8 nCPM)
- AGAP5: (cell type enhanced, 11.6 nCPM)
- BTG4: (cell type enhanced, 30.9 nCPM)
- PROB1: (cell type enhanced, 23.9 nCPM)
- MOK: (cell type enhanced, 549.8 nCPM)
- HHIPL1: (cell type enhanced, 12.0 nCPM)
- SATB2: (cell type enhanced, 185.6 nCPM)
- RSPO2: (cell type enhanced, 59.1 nCPM)
- ASAP3: (cell type enhanced, 26.6 nCPM)
- SORBS1: (cell type enhanced, 1443.6 nCPM)
- TMT1A (thiol methyltransferase 1A): (cell type enhanced, 131.3 nCPM)
- FNTB: (cell type enhanced, 42.2 nCPM)
- CRELD1: (cell type enhanced, 24.4 nCPM)
- MSI1: (cell type enhanced, 57.2 nCPM)
- LRRIQ3 (leucine rich repeats and IQ motif containing 3): (cell type enhanced, 63.8 nCPM)
- TEN1: (cell type enhanced, 3.0 nCPM)
- IQUB: (cell type enhanced, 181.7 nCPM)
- LRIG3: (cell type enhanced, 112.6 nCPM)
- PDE4C: (cell type enhanced, 1.3 nCPM)
- RNF5: (cell type enhanced, 8.0 nCPM)
- LRRN1: (cell type enhanced, 131.1 nCPM)
- RBAK: (group enriched, 13.3 nCPM)
- ADGRD2: (cell type enhanced, 66.5 nCPM)
- LRRC37A2: (cell type enhanced, 28.1 nCPM)
- PCDHA6: (cell type enhanced, 16.3 nCPM)
- DNAH11: (group enriched, 1709.9 nCPM)
- BORCS5: (cell type enhanced, 54.5 nCPM)
- CFAP44: (group enriched, 1353.3 nCPM)
- ZSCAN5A: (cell type enhanced, 177.9 nCPM)
- PHEX: (cell type enhanced, 53.4 nCPM)
- PARD3B: (cell type enhanced, 2108.7 nCPM)
- WDR19: (cell type enhanced, 212.7 nCPM)
- ROR2: (cell type enhanced, 229.3 nCPM)
- ZNF35: (cell type enhanced, 10.5 nCPM)
- COL11A2: (cell type enhanced, 2.4 nCPM)
- TBCEL: (cell type enhanced, 51.1 nCPM)
- ADAM32: (cell type enhanced, 40.8 nCPM)
- ASNS: (cell type enhanced, 11.4 nCPM)
- AK1: (cell type enhanced, 324.9 nCPM)
- STON2: (cell type enhanced, 378.4 nCPM)
- AMT: (cell type enhanced, 21.8 nCPM)
- ZNF883: (cell type enhanced, 12.6 nCPM)
- RAVER2 (ribonucleoprotein, PTB binding 2): (cell type enhanced, 159.2 nCPM)
- CDHR3 (cadherin related family member 3): (cell type enhanced, 489.5 nCPM)
- ODF2L: (cell type enhanced, 446.1 nCPM)
- ENSG00000259066: (cell type enhanced, 2.6 nCPM)
- KATNAL1: (cell type enhanced, 152.5 nCPM)
- RGL2: (cell type enhanced, 57.7 nCPM)
- DCHS2: (cell type enhanced, 13.8 nCPM)
- ACTN4: (cell type enhanced, 195.9 nCPM)
- PTPRZ1 (protein tyrosine phosphatase receptor type Z1): (cell type enhanced, 517.8 nCPM)
- STOML3: (group enriched, 79.8 nCPM)
- CTXN1: (cell type enhanced, 123.5 nCPM)
- NDST3: (cell type enhanced, 93.5 nCPM)
- TMED7: (group enriched, 38.3 nCPM)
- ERI1 (exoribonuclease 1): (cell type enhanced, 31.1 nCPM)
- ICA1L: (cell type enhanced, 256.1 nCPM)
- DEMA1: (cell type enhanced, 16.5 nCPM)
- JHY: (cell type enhanced, 163.7 nCPM)
- COL21A1: (cell type enhanced, 320.9 nCPM)
- GPRASP3: (cell type enhanced, 17.7 nCPM)
- HAGHL: (cell type enhanced, 197.3 nCPM)
- TICAM2: (cell type enhanced, 6.5 nCPM)
- HPCAL4: (cell type enhanced, 9.3 nCPM)
- HYDIN: (group enriched, 1646.9 nCPM)
- COL5A3: (cell type enhanced, 109.1 nCPM)
- RING1: (cell type enhanced, 41.8 nCPM)
- CATIP: (group enriched, 74.6 nCPM)
- MRPS12: (cell type enhanced, 5.3 nCPM)
- LRP2BP: (cell type enhanced, 248.6 nCPM)
- ZNF713: (cell type enhanced, 59.2 nCPM)
- XKRX: (cell type enhanced, 8.7 nCPM)
- KIF19: (cell type enhanced, 46.4 nCPM)
- ST3GAL3: (group enriched, 134.7 nCPM)
- IFT81: (cell type enhanced, 194.2 nCPM)
- TPPP: (cell type enhanced, 41.6 nCPM)
- SDHA: (cell type enhanced, 35.9 nCPM)
- CLHC1: (cell type enhanced, 229.8 nCPM)
- RFTN2: (cell type enhanced, 131.1 nCPM)
- KCNE5: (cell type enhanced, 2.8 nCPM)
- TIMM22: (cell type enhanced, 7.1 nCPM)
- CFAP61: (cell type enhanced, 600.0 nCPM)
